# T cell receptor signaling pathway

Organism: Mus musculus
Source: Gene Ontology annotations
Aspect: biological process
Evidence codes: IBA biological aspect of ancestor; IDA direct assay; IEA electronic annotation; IGI genetic interaction; IMP mutant phenotype; ISO sequence orthology; ISS sequence or structural similarity

The series of molecular signals initiated by the cross-linking of an antigen receptor on a T cell.

Genes annotated directly (61):
- Cd8a (CD8 subunit alpha): involved in, IBA; ISS; ISO
- Bcl2a1d (B cell leukemia/lymphoma 2 related protein A1d): acts upstream of or within, IDA PMID:15728238
- Skap1 (src family associated phosphoprotein 1): involved in, IBA; IEA; ISO
- Cacnb3 (calcium channel, voltage-dependent, beta 3 subunit): acts upstream of or within, IMP PMID:17028169
- Braf (B-Raf proto-oncogene, serine/threonine kinase): acts upstream of or within, IDA PMID:18228248
- Themis2 (thymocyte selection associated family member 2): acts upstream of or within, IMP (occurs in CD4-positive helper T cell) PMID:22732588; IMP (occurs in CD8-positive, alpha-beta T cell) PMID:22732588 | involved in, IBA
- Sppl3 (signal peptide peptidase 3): involved in, IDA PMID:25384971; IEA; ISO
- Fyn (Fyn proto-oncogene, Src family tyrosine kinase): involved in, IBA; IEA; ISO
- Psen2 (presenilin 2): acts upstream of or within, IGI with Psen1 PMID:17698590
- Cd3e (CD3 antigen, epsilon polypeptide): acts upstream of or within, IDA (occurs in T cell) PMID:10485657; ISO | involved in, IDA PMID:10952314; IEA; ISO
- Plcg2 (phospholipase C, gamma 2): acts upstream of or within, IDA PMID:15728238 | involved in, IEA
- Txk (TXK tyrosine kinase): involved in, IMP PMID:10213685; IBA
- Lime1 (Lck interacting transmembrane adaptor 1): involved in, IEA
- Thy1 (thymus cell antigen 1, theta): involved in, ISS; ISO
- Cblb (Cbl proto-oncogene b): acts upstream of or within, IMP PMID:12697763
- Zap70 (zeta-chain (TCR) associated protein kinase): acts upstream of or within, IMP (occurs in T cell) PMID:9208839; ISO | involved in, IDA PMID:10952314; IEA; ISO
- Stk11 (serine/threonine kinase 11): acts upstream of or within, IGI with Lck (occurs in double-positive, alpha-beta thymocyte) PMID:21487392; IMP (occurs in double-positive, alpha-beta thymocyte) PMID:21487392
- Mapk1 (mitogen-activated protein kinase 1): acts upstream of or within, IDA (occurs in immature alpha-beta T cell) PMID:9064344
- Nras (Nras proto-oncogene, GTPase): acts upstream of or within, IMP PMID:21444916
- Zc3h12a (zinc finger CCCH type containing 12A): involved in, IDA PMID:23185455; IMP PMID:25282160
- Dennd1b (DENN domain containing 1B): involved in, IMP PMID:26774822; IBA; IEA; ISO
- Foxp3 (forkhead box P3): acts upstream of or within, IMP PMID:10072494; IMP PMID:11265635
- Gata3 (GATA binding protein 3): involved in, IDA PMID:20696860
- Zfp683 (zinc finger protein 683): involved in, ISO
- Tnfrsf21 (tumor necrosis factor receptor superfamily, member 21): involved in, IMP PMID:11485735
- Rc3h2 (ring finger and CCCH-type zinc finger domains 2): involved in, IMP PMID:25282160; IEA
- Fosl2 (fos-like antigen 2): acts upstream of or within, IDA PMID:32610127; IMP PMID:32610127
- Nfkbid (nuclear factor of kappa light polypeptide gene enhancer in B cells inhibitor, delta): involved in, IMP PMID:25282160
- Shb (src homology 2 domain-containing transforming protein B): acts upstream of or within, IMP PMID:24645804
- Wnk1 (WNK lysine deficient protein kinase 1): involved in, IMP (occurs in T cell) PMID:27400149
- Abl1 (Abl proto-oncogene 1, non-receptor tyrosine kinase): acts upstream of or within, IDA PMID:18305217
- Itk (IL2 inducible T cell kinase): involved in, IMP PMID:10213685; IBA
- Fyb2 (FYN binding protein 2): involved in, ISS; IBA; ISO
- Stoml2 (stomatin (Epb7.2)-like 2): acts upstream of or within, ISS; ISO
- Arpp21 (cyclic AMP-regulated phosphoprotein, 21): acts upstream of or within, IDA PMID:38467629; IMP PMID:38467629
- Ptprc (protein tyrosine phosphatase receptor type C): acts upstream of or within, ISO | involved in, IGI with UniProtKB:P04157 PMID:12496963; IEA; ISS; ISO
- Ifng (interferon gamma): acts upstream of or within, IDA PMID:21444916
- Ripk2 (receptor (TNFRSF)-interacting serine-threonine kinase 2): acts upstream of or within, IMP (occurs in T cell) PMID:11894098 | involved in, IMP PMID:21469090
- Cd28 (CD28 antigen): acts upstream of or within, IMP PMID:23793062 | involved in, IBA
- Themis (thymocyte selection associated): involved in, IMP PMID:19597498; IMP PMID:19597499; IBA
- Malt1 (MALT1 paracaspase): involved in, IDA PMID:25282160; IBA; IEA; ISO
- Cd247 (CD247 antigen): acts upstream of or within, IDA (occurs in thymocyte) PMID:11435465 | involved in, ISS; IBA; ISO
- Lck (lck proto-oncogene, Src family tyrosine kinase): acts upstream of or within, ISO | involved in, IEA; ISO
- Lat (linker for activation of T cells): acts upstream of or within, ISO | involved in, IBA; IEA; ISO
- Rftn1 (raftlin lipid raft linker 1): involved in, IMP PMID:19414744
- Clec2i (C-type lectin domain family 2, member i): acts upstream of or within, IMP PMID:16143319 | involved in, IBA
- Ube2n (ubiquitin-conjugating enzyme E2N): involved in, IEA; ISS PMID:15125833
- Pde4d (phosphodiesterase 4D, cAMP specific): involved in, ISO
- Carmil2 (capping protein regulator and myosin 1 linker 2): acts upstream of or within, IMP PMID:23793062
- Psen1 (presenilin 1): acts upstream of or within, IGI with Psen2 PMID:17698590
- Pde4b (phosphodiesterase 4B, cAMP specific): involved in, ISO
- Nfkbiz (nuclear factor of kappa light polypeptide gene enhancer in B cells inhibitor, zeta): involved in, IMP PMID:25282160
- Siva1 (SIVA1, apoptosis-inducing factor): involved in, IBA; ISO
- Hras (Hras proto-oncogene, GTPase): acts upstream of or within, IMP PMID:21444916
- Ptpn22 (protein tyrosine phosphatase, non-receptor type 22 (lymphoid)): acts upstream of or within, IMP PMID:14752163 | involved in, IBA
- Crkl (Crk like proto-oncogene, adaptor protein): acts upstream of or within, IDA PMID:18305217
- Cd2ap (CD2-associated protein): acts upstream of or within, IMP PMID:14512504
- Rc3h1 (RING CCCH (C3H) domains 1): involved in, IMP PMID:25282160; IEA
- Cyrib (CYFIP related Rac1 interactor B): acts upstream of or within, IMP PMID:39158947
- Cacnb4 (calcium channel, voltage-dependent, beta 4 subunit): acts upstream of or within, IMP (occurs in T cell) PMID:17028169
- Plcg1 (phospholipase C, gamma 1): acts upstream of or within, IDA PMID:15728238 | involved in, IEA

Genes annotated directly: involved in, IBA (36):
- Btk (Bruton agammaglobulinemia tyrosine kinase)
- Btn1a1 (butyrophilin, subfamily 1, member A1)
- Btn2a2 (butyrophilin, subfamily 2, member A2)
- Btnl1 (butyrophilin-like 1)
- Btnl10 (butyrophilin-like 10)
- Btnl12 (butyrophilin-like 12)
- Btnl2 (butyrophilin-like 2)
- Btnl4 (butyrophilin-like 4)
- Btnl6 (butyrophilin-like 6)
- Btnl9 (butyrophilin-like 9)
- Cd276 (CD276 antigen)
- Clec2d (C-type lectin domain family 2, member d)
- Clec2e (C-type lectin domain family 2, member e)
- Clec2f (C-type lectin domain family 2, member f)
- Clec2g (C-type lectin domain family 2, member g)
- Clec2h (C-type lectin domain family 2, member h)
- Ctla4 (cytotoxic T-lymphocyte-associated protein 4)
- Ermap (erythroblast membrane-associated protein)
- Fyb1 (FYN binding protein 1)
- Icosl (icos ligand)
- Mog (myelin oligodendrocyte glycoprotein)
- Pram1 (PML-RAR alpha-regulated adaptor molecule 1)
- Skint1 (selection and upkeep of intraepithelial T cells 1)
- Skint10 (selection and upkeep of intraepithelial T cells 10)
- Skint11 (selection and upkeep of intraepithelial T cells 11)
- Skint2 (selection and upkeep of intraepithelial T cells 2)
- Skint3 (selection and upkeep of intraepithelial T cells 3)
- Skint4 (selection and upkeep of intraepithelial T cells 4)
- Skint5 (selection and upkeep of intraepithelial T cells 5)
- Skint6 (selection and upkeep of intraepithelial T cells 6)
- Skint7 (selection and upkeep of intraepithelial T cells 7)
- Skint8 (selection and upkeep of intraepithelial T cells 8)
- Skint9 (selection and upkeep of intraepithelial T cells 9)
- Tec (tec protein tyrosine kinase)
- Themis3 (thymocyte selection associated family member 3)
- Vtcn1 (V-set domain containing T cell activation inhibitor 1)

Genes annotated directly: involved in, IEA; ISO (9):
- Cd4 (CD4 antigen)
- Cd3g (CD3 antigen, gamma polypeptide)
- Eif2b3 (eukaryotic translation initiation factor 2B, subunit 3)
- Lcp2 (lymphocyte cytosolic protein 2)
- Traf6 (TNF receptor-associated factor 6)
- Khdrbs1 (KH domain containing, RNA binding, signal transduction associated 1)
- Cd3d (CD3 antigen, delta polypeptide)
- Rbck1 (RanBP-type and C3HC4-type zinc finger containing 1)
- Prkd2 (protein kinase D2)

Genes annotated directly: acts upstream of or within, ISO (6):
- Ubr2 (ubiquitin protein ligase E3 component n-recognin 2)
- Cd53 (CD53 antigen)
- Dusp22 (dual specificity phosphatase 22)
- Itpripl1 (inositol 1,4,5-triphosphate receptor interacting protein-like 1)
- Btrc (beta-transducin repeat containing protein)
- Nck1 (non-catalytic region of tyrosine kinase adaptor protein 1)

Genes annotated directly: involved in, ISS; IEA; ISO (8):
Bcl10 Eif2b1 Eif2b2 Eif2b4 Eif2b5 Fcho1 Rnf31 Slc39a6

Complexes and other annotated entities (1):
- CD8alpha-alpha complex: involved in, ISS

Identifier: GO:0050852
Synonyms: T lymphocyte receptor signaling pathway; T lymphocyte receptor signalling pathway; T-cell receptor signaling pathway; T-cell receptor signalling pathway; T-lymphocyte receptor signaling pathway; T-lymphocyte receptor signalling pathway
Parent terms: is a antigen receptor-mediated signaling pathway
